Organism: Canis lupus familiaris
Source: Gene Ontology annotations
Aspect: biological process
Evidence codes: IEA electronic annotation

Genes annotated directly (3):
- IGF2BP1 (insulin like growth factor 2 mRNA binding protein 1): involved in, IEA
- PRKAA1 (protein kinase AMP-activated catalytic subunit alpha 1): involved in, IEA
- PRKAA2 (protein kinase AMP-activated catalytic subunit alpha 2): involved in, IEA

Further genes annotated to more specific terms (2):
CAPRIN1, USP10

GO term: regulation of cytoplasmic stress granule assembly
Any process that modulates the rate, frequency or extent of cytoplasmic stress granule assembly, the aggregation, arrangement and bonding together of proteins and RNA molecules to form a cytoplasmic stress granule.
Identifier: GO:0062028
Parent terms: is a regulation of organelle assembly
Regulates: regulates cytoplasmic stress granule assembly
Child terms with annotated genes: positive regulation of cytoplasmic stress granule assembly (1); negative regulation of cytoplasmic stress granule assembly (1)
